Disease: glaucoma 1, open angle, A
Species: Homo sapiens
Database: GenCC gene-disease validity submissions
Identifier: MONDO:0007664

Genes (1):
- MYOC (myocilin): definitive (autosomal dominant, Ambry Genetics); strong (autosomal dominant, Labcorp Genetics (formerly Invitae)) PMID:8513321 PMID:9005853; definitive (autosomal dominant, G2P) PMID:8513321 PMID:30267046; strong (autosomal dominant, PanelApp Australia) PMID:9005853 PMID:9535666
